Organism: Homo sapiens
Source: Enrichr library Enrichr Users Contributed Lists 2020
Set type: gene lists contributed by users
Resource: https://maayanlab.cloud/Enrichr

Genes (20):
DAP3, TP53, PHB2, SAMM50, IARS2, HCFC1, ERAL1, IMMT, DHX30, CS, SSBP1, HSD17B10, MCCC2, MRPS2, POLRMT, HADHA, NDUFV1, TFAM, SLC25A10, SDHA

Gene set: mitochondria
